Gene set: PMC2963142__F1
Species: Homo sapiens
Database: Harmonizome dataset PFOCR Pathway Figure Associations 2024
Description: TLR signaling pathway and downstream effector molecules (Pathway Figure Optical Character Recognition, )
Study: PMC2963142
Link: https://pfocr.wikipathways.org/figures/PMC2963142__F1.html
Set type: pathway
Association: protein-pathway associations extracted from figures in published literature
Measurement: association by literature curation

Genes (13):
- IRAK4 (interleukin 1 receptor associated kinase 4)
- IRF3 (interferon regulatory factor 3)
- IRF7 (interferon regulatory factor 7)
- MYD88 (MYD88 innate immune signal transduction adaptor)
- TIRAP (TIR domain containing adaptor protein)
- TLR3 (toll like receptor 3)
- TLR4 (toll like receptor 4)
- TLR5 (toll like receptor 5)
- TLR7 (toll like receptor 7)
- TLR8 (toll like receptor 8)
- TLR9 (toll like receptor 9)
- TRAF3 (TNF receptor associated factor 3)
- TRAF6 (TNF receptor associated factor 6)
